# C34F6.9 (USP domain-containing protein)

Organism: Caenorhabditis elegans
Source: TransmiR v3, ChIP-seq

Level 1: binding at a predicted promoter (49):
- cel-mir-52
- cel-mir-8186-1
- cel-mir-8211
- cel-mir-8209
- cel-mir-243
- cel-mir-74
- cel-mir-1828
- cel-mir-2218a
- cel-mir-34
- cel-mir-1824
- cel-mir-53
- cel-mir-41
- cel-mir-239a
- cel-mir-5550
- cel-mir-800
- cel-mir-4927
- cel-mir-8205
- cel-mir-1829b
- cel-mir-36
- cel-mir-50
- cel-mir-48
- cel-mir-8206
- cel-mir-2216
- cel-mir-354
- cel-mir-4938
- cel-mir-356a
- cel-mir-37
- cel-mir-1832a
- cel-mir-5595
- cel-mir-47
- cel-mir-35
- cel-mir-249
- cel-mir-8192
- cel-mir-84
- cel-mir-5549
- cel-mir-73
- cel-mir-39
- cel-mir-38
- cel-mir-4920
- cel-mir-2953
- cel-mir-2211
- cel-mir-230
- cel-mir-86
- cel-mir-60
- cel-mir-2221
- cel-mir-40
- cel-mir-1830
- cel-mir-246
- cel-mir-8190

Level 2: binding at a promoter supported by high-throughput data (13):
cel-let-7, cel-mir-56, cel-mir-2215, cel-mir-65, cel-mir-51, cel-mir-8186-2, cel-mir-54, cel-mir-64, cel-mir-66, cel-mir-392, cel-mir-229, cel-mir-241, cel-mir-55
